Kinase: HUNK (hormonally up-regulated Neu-associated kinase)
Species: Homo sapiens
Database: KEA3, STRING library
Content: functional partners from STRING

Associated proteins (1222):
CDK17, EXOC6, IMP4, SSH1, ASB11, BNIP3L, AANAT, EPHA8, TRAPPC10, CTTNBP2, CHRAC1, CHP2, MAPK7, UACA, RRAS2, ASB13, HDAC10, RBM3, CETN2, FBXL15, CAMKK1, DUSP15, NFKB2, YTHDF1, RAD9A,
CIB1, KCNIP1, PTK7, ATP5PO, NUDT12, TNS4, HNRNPA2B1, ITK, SLC2A8, ERN2, DUSP4, YES1, NRAS, FBXL22, PPP2R1B, FBXL17, RAP2C, CDH15, PPP1CB, MAP3K21, PRDM15, ANKS3, DUSP8, CDC42, DNAJC27,
DONSON, ANK1, RAB14, PPP4C, UBBP4, PTPRD, SCAF4, MAPK11, RERG, CDK13, DUSP23, XRN1, IGF1R, SEPTIN9, DDX20, PEBP1, AK8, ZNF383, GLIS3, PRKAB2, CCNB2, CALM2, PTPRE, CHUK, ARL5B,
PLCE1, HRAS, STK38, MAP2K2, GUCA1B, DUSP19, ZFAND4, ULK1, AMHR2, JAK1, EVA1C, ANKRD35, ZNF449, KLHDC2, UBE2D2, FRK, FER, TNS2, ARAF, ATP8A1, SLC15A5, SPX, RBMXL1, ANKDD1B, SRSF12,
DUSP13B, PVALB, NUP37, ROCK1, AKT2, DEGS2, RERGL, CHP1, DUSP3, DNAAF1, GABRB1, PPM1D, IRAK3, TYK2, ANKRD9, CETN1, GUCA1C, MYL3, LRRN2, PKN2, ACSL3, HCCS, REST, STYXL2, DYRK1A,
FOXA1, CILK1, HUS1, HNRNPD, WDR59, HPCA, AK3, BRAF, CDC14A, ASB2, PIK3C2A, EFCAB9, PKN1, ANKEF1, SLC2A6, FBXL3, FGR, EPHA6, RRM2B, MYL1, DICER1, NOX4, MED4, DRC3, RCAN3,
PRC1, PIK3C2G, ARAP1, TEC, MPHOSPH8, SH3PXD2B, YTHDF3, HNRNPC, DUSP28, MARK1, ATG4C, PTTG1IP, ASAH2B, EIF4B, ATR, RHEB, DUSP1, ATP10A, PTK6, PPP2R5D, FEM1C, WDR13, NME8, HERC4, HIP1R,
MYL6, RIT2, FOXA2, CARD16, DAZL, SUN3, INSR, ANK3, SPTSSB, MYC, TRA2B, RASL10B, HDAC4, MAPRE3, MYO3A, BRSK1, ARRDC3, EPHA7, CAT, PHF8, RAB25, CCNB3, CDK4, ANKRD30BL, TRRAP,
PRKAR1A, BHLHE40, PLCL1, RHOA, ARL3, CD83, RAP1A, FANK1, HNRNPA3, ANKHD1, UBR5, LNX1, ERAS, CDK6, NFKB1, KCNIP2, TNS3, MYL2, RIPK1, RAP1B, LRRIQ1, YWHAQ, PPP2R2A, ITPR1, CIT,
ASB1, CDKN2C, ACVR1B, DPEP1, ANKRD62, YWHAH, RASL11B, PIK3C2B, PRKCZ, RAB2A, ARL4D, LRRC49, ASB10, OASL, TPTE2, WDR90, WDR5, CDK16, GRXCR1, DNAJA2, ARL9, COMMD9, PPM1N, SOX7, NAP1L2,
TNNC1, DUSP14, ATP8B4, CDC42BPB, ASB6, MCM2, RAD17, MAP2K1, CNBD2, SNX4, RALA, RHBDL3, FAU, CABP2, RHEBL1, PKNOX1, DUSP16, YWHAZ, MTPN, SHANK2, SPTSSA, AMBRA1, RHOBTB2, CABP4, ACVR1C,
MERTK, ANKRD30A, PROX1, PRKACA, ACOX2, CDK14, MIB1, KCNIP3, ANKRD2, ARHGAP10, HDAC3, MYO3B, FGFRL1, ESPNL, ETS2, SURF6, WWP2, CASKIN2, ANKRD18A, EIF4H, MAP2K5, FAAH2, ARF3, SYK, RAC1,
UBE2D1, FBXL13, ARL4C, CDK2, MAP3K2, MOK, ZBTB21, ANKRD10, GART, GCK, PPM1E, STK32A, NRBP1, CDK18, PDE2A, PDE6G, URB1, MYL5, LRGUK, KSR2, HDAC6, CEP97, ATP11C, ACACB, PDE10A,
SLC2A10, PRKACG, MST1R, KLHDC10, PPP5C, CFAP298, SRPK1, MARK2, RAI14, KLF17, MYL9, EDF1, ROS1, RAB4B, PPM1B, MYL10, LRRCC1, RPS6KB1, OLIG2, BRSK2, ADAT1, EIF2AK1, NTRK1, ASB8, LIPI,
RALYL, AK7, EXOC7, PPP5D1P, EPHB1, PPP2R2C, ACER3, PNPLA7, NKPD1, SEPTIN3, HNRNPA0, SNCAIP, KRAS, DIRAS1, PDE8A, ARHGAP42, EPHA4, SDHAF4, RBMS2, GPI, FBXL7, HSFX1, CCNJL, UBC, WDR31,
CSK, CCNI2, ANKRD44, MINAR2, DUSP2, PRKG2, HDAC1, IRAK1, GLA, CDC42BPG, PDE6B, SYNJ2, KIF11, RHOG, RPTOR, ASB9, ANKRD49, GTF2IRD2, UBE2S, MBOAT4, SGK3, DUSP26, RASL10A, YWHAB, RALY,
CDK1, DNAJC6, SRPK3, ARL4A, SMURF1, NOX5, RABL2A, CABP7, ANKK1, AIF1L, ARL1, PRKN, MAP3K3, MAP3K14, KDM7A, PRKACB, ATP10B, ERN1, EIF2AK4, ATG4D, RIPK2, CCNG1, ATP8A2, MAST1, EPHA1,
SOX11, XRN2, PI4KA, MAPK1, FBXL16, SOD2, ATP10D, FBXL4, ANKRD55, SRL, PIK3CD, RAD23B, MORC3, RAPGEFL1, PRKAR1B, KIDINS220, MTOR, NFKBIZ, PPEF2, NES, PPP2R5E, CALM3, LONRF2, AK4, GAS7,
CYBB, RHOT1, KANK4, PDE6C, ISG15, RIPK4, GEM, TRIP12, CCNE1, PDIK1L, KCNE2, ANKRD24, ASB12, PPA2, ARRDC2, AXL, PSTPIP1, SIK2, RRM2, PPM1K, NRIP1, BRWD1, USP28, MAPK13, FBXL14,
EPM2A, RAB4A, MRPL44, MUSK, GAK, PPP1R12A, PDE6A, LRRC56, TIAM1, CCNA1, KANK2, ALX3, GRID2IP, SNX2, PRRC2B, KCNK16, PTPDC1, NAP1L1, JAK2, PPP2R5A, CDK12, INVS, SLITRK5, ULK3, CDK5RAP1,
RASD1, DIRAS2, ANKRD6, ARL16, TYRO3, FERD3L, LRRK1, TNS1, PHF2, KMT5B, ARL5C, IGSF5, CAMKK2, DUSP6, MAK, ANKRD63, SCGN, EFCAB7, BLK, EPHA10, ANKS4B, DUSP29, HDAC8, VPS26C, PAAF1,
OR5W2, NAP1L5, GABRB2, RHOD, ABTB1, CDKN2A, ARL5A, HDAC9, CBLB, PAFAH2, CCNE2, ESPN, NFYB, CD1A, PPIH, CIRBP, RHOQ, EFCAB13, RIPK3, TAB1, TBC1D30, OTUB2, UBD, EPHB4, NEDD4L,
RBM34, ADAD1, MYL12A, RAB3IP, GAPVD1, ANKRD60, TXNIP, RHOJ, PKDCC, RACK1, ATP11B, STK32C, WIPF3, CALM1, TESK2, WASF2, DUSP5, TRIM23, DROSHA, NDUFV3, RAD1, TBPL2, SLC2A13, TBK1, OXGR1,
DUSP21, ATP5PF, GRB2, MARK3, STRADA, DLEU7, WDR45B, BMPR2, BOLA2B, DUSP12, ABL1, POLH, NFYC, IRAK4, CALN1, RNF20, PIK3C3, RHOT2, RASL12, FBXO42, PSMG1, CDC25A, PKN3, LYN, ANKRD46,
CALML6, AHSA1, ANKRD66, MXD4, ANKRD23, ANKRD22, MXI1, XRCC6, CDC42BPA, RIT1, ANKRA2, PRKCI, MLKL, ARF4, RICTOR, MCM9, HDAC7, ANKRD36C, SBDS, HTR5A, SHANK1, NAP1L6P, RABEP1, ANKRD27, ATF4,
BOLA2, PPTC7, AHI1, CCNA2, DCTN4, FBXL9P, VSNL1, PPP2R2B, GINS4, FLRT2, LTK, FEM1A, TGFBR2, CALB2, ANKRD53, CASKIN1, FBXL12, CLDN14, CTBS, PPP1R7, ASB16, PKMYT1, HNRNPCL2, PRKCQ, RAB12,
RALB, RHOH, MAP3K7, PAXBP1, SLIRP, ANKRD39, TBC1D2, LIMK1, RAD23A, DRC8, SNX1, HARS2, ANKRD26, NTRK3, MAP3K9, RGS21, PASK, GRTP1, LCK, NFKBID, PDE5A, GABRB3, RAB3IL1, RAB39A, PRKAG1,
WDR5B, A1BG-AS1, ANKRD20A2P, NCS1, RAD9B, HOXD4, SUMO3, CAPN2, HSFX2, AIF1, MATK, NCALD, GABPB2, STRADB, ARL17B, ATP8B3, CMIP, LRRC9, DUSP18, ANKAR, FLCN, PPM1F, IKBKB, ANKRD1, ACVR2B,
PRKAR2A, CDK15, SH3PXD2A, STYX, MOS, CDC25C, BARD1, SLC2A12, DSCC1, YWHAG, HNRNPA1, AKT1, SPO11, NFKBIB, TXNRD1, NFKBIA, MOGAT3, WEE2, ARL14, MED28, PPP3R2, HSF1, CABP5, CAB39, EFCAB6,
PCBP3, ARF6, LRRC43, PPP1CA, CIB3, ANKRD52, DCLK3, SOX5, EPHB6, LRRC46, WDR49, RAB42, STK32B, DNAL1, ITSN1, WEE1, BRMS1, ROCK2, ATP2C1, CIB2, CLXN, NRBF2, DNAJA4, INSRR, BMPR1A,
SSH3, PPP2CA, ST6GAL1, OXSR1, RAP2A, PLCH2, CDKN3, JAK3, PPP1R12B, OCM, SRPK2, LRRIQ3, WDR88, TESK1, ARL8A, ALDH3B1, RBMS1, DLC1, FBXL19, RHOF, ANKRD30B, MTA1, TGFBR1, BCL11A, BCL3,
ADAMTS9, KCNK18, WSB2, EFCAB11, PRKG1, MYL11, ACVRL1, UBL4A, OPHN1, PHLPP2, PDE9A, RAB11B, BRD4, CNTN4, ARRDC5, GTF2IRD2B, RFXANK, ZPLD1, CEBPA, DUSP7, EPHB3, MAMDC4, PPP2R2D, GSK3B, SRMS,
ALK, SOX6, MAPK12, RHOU, ATP8B2, RAB11A, CAPN3, STXBP2, NAP1L4, GPD1, ANKRD20A1, PMM1, ACVR2A, MED21, ZNF37A, ATP8B1, ROR2, DUSP9, MAP3K20, PRKAG2, CSTB, ATP11A, MALRD1, ANKS6, CDKN2D,
BMX, PWP2, STXBP3, MAP3K11, KLHDC9, HDAC11, ARRDC4, DUSP10, DSTYK, PRKX, HSF2, RCVRN, GTSF1, MED23, CHEK2, PPP3CB, ESCO1, EMC1, USP6, CCDC144A, WDR27, INPP1, SPATA4, ANKRD65, MAP3K1,
PPP2R1A, SRSF10, GCFC2, ILK, ARL13B, RHOBTB3, PBK, ASB4, CCNP, GSK3A, STYXL1, LRRC61, TESC, EFL1, CABP1, BTK, STK38L, POLI, PP2D1, AK2, CRYZL1, CEBPD, TIMMDC1, GLG1, RHOV,
CNTRL, NEDD4, HMG20A, TNNI3K, ACACA, IYD, PPP1R27, NAP1L3, PSMD10, MRAS, BIRC6, HNRNPA1L2, LIMK2, DPEP3, RND2, LRRK2, UHRF2, FBXL6, B3GALT5, RCAN1, HNRNPAB, EXOC6B, CCNG2, TTC28, DMPK,
PRKAB1, FBXO39, HNRNPDL, RHOB, RAP2B, REEP3, REM1, CCNC, TNKS2, KIF3A, PPM1A, MAPK14, ANK2, NFKBIE, PIDD1, WSB1, FOXA3, AKT3, TRIB1, RABL2B, THADA, TANC2, CCT8, CDC25B, TRA2A,
HPCAL1, PI4KB, REM2, ANKS1B, ANKRD36, TRNAU1AP, KANK3, GPD1L, AK9, FKBP8, SLC10A6, NAA25, CPLANE2, RABGEF1, ANKDD1A, CFL1, WDR38, KDM2A, MAOB, FYN, PPP2R5B, CDS2, LTBP4, CCNO, HDAC2,
IKBKE, TMEM50B, MRPL39, GPN2, GRIK1, ACSL4, IMPDH2, OCM2, LRRC23, FOXB2, ANKRD61, CDK8, CALHM1, SYNJ1, ASB14, CALB1, ARRDC1, PDP2, SEC14L5, CDC14B, KCNJ6, CETN3, PRKDC, RASL11A, ESPL1,
DCAF11, SLF1, HPCAL4, GRSF1, EPHA2, TNNC2, RND1, PIK3CA, ACVR1, MAPK4, SH2B3, USP32, RRAD, HIP1, TIAM2, USH1G, ATP2A2, PRKCE, ASB15, PIK3CG, MAP3K19, H6PD, PIRT, PPEF1, YTHDF2,
SLK, CCNB1, RAC3, PDXK, AGPAT5, RPS6KB2, FOXO1, TXK, TNKS, MIS18A, PPP3CA, PFKL, RNASEL, HACE1, ARL6, PPP6C, USP25, ANKFY1, SIM2, PDP1, MTERF1, ASB18, CYCS, DNAJA1, MAPK6,
PPP3CC, ARF5, SRC, UBB, TBC1D2B, NOX1, ANKLE1, MIB2, YWHAE, NID1, OR5AP2, ANKRD36B, MYL12B, FEM1B, GNA14, CALML4, SFN, SMG1, ANKRD54, KSR1, ANKRD20A3P, PNPLA6, SSH2, TP53RK, ROR1,
FAHD1, MYL6B, TMIE, ATP2A3, KANK1, PCSK9, UNC79, ARL8B, ATP2A1, TRPA1, BRD2, ANKRD29, ADARB1, PPP1R12C, ANKRD20A4P, PPP1R16B, PEX11A, RAB2B, RND3, CDKN2B, PARP14, RRAS, GCC1, CCNI, PTEN,
EPHB2, DNAAF11, ARL15, WWP1, ANKRD42, DNAJC5, SNRK, ANKRD37, MAPK3, PRKCH, SLC44A3, EPHA3, ANKS1A, RNF40, NTRK2, CCNF, IRAK2, UBL4B, PPP1CC, AMN1, SNX7, RHOC, RNPEPL1, GABPA, PPP2CB,
HSF4, PRKAR2B, HUS1B, KDM2B, ZNF462, ANKRD16, BOLL, MAP3K10, STK24, STK35, DDX60, PRKCD, ANKRD7, C2CD2, SLITRK2, TRIB2, WDR45, TAAR2, TEN1-CDK3, TONSL, DNAJC10, FES, KCNIP4, MAPK15, RAF1,
EFCAB3, TAAR5, PRKAG3, ABHD12, ARF1, SNX30, PLRG1, GABPB1, DIP2A, ATG4B, MET, ILKAP, CALML5, ASB3, EPHA5, SIK1, SEPTIN12, PLCL2, ARL11, ANKMY2, SNX8, TPTE, NSMAF, VAC14, RBMX,
ANKRD28, ANKRD18B, PPP3R1, BMPR1B, PPP1R16A, ARL17A, ATP2C2, PDPK1, DIRAS3, ANKRD17, SGK1, TANC1, SOX13, PPM1G, ZAP70, SPATA21, ATP6V1A, NRARP, CLDN8, GLIS2, CAB39L, LTN1, ZCRB1, ARL10, CIB4,
ITCH, PLCH1, PPM1L, ASB7, ULK2, SIK3, DUSP22, PPP2R5C, CALML3, HDAC5, ANKRD50, ASB5, STXBP1, CFAP52, KLHDC1, RAB39B, HCK, INPP4B, KIF5A, STK39, NECTIN4, RHOBTB1, RAC2, TCF19, MYL7,
SMURF2, ASZ1, ATG4A, IRF2BPL, GUCA1A, ZBED3, SGK2, SELPLG, MYL4, MCHR1, ARHGAP26, MAP1LC3B, RASD2, PARVB, PIK3CB, CDKAL1, TCP10L3, RABEPK, OLIG1, ABL2, HNRNPCL1, CDK3
